Organism: Homo sapiens
Source: Harmonizome dataset GeneSigDB Published Gene Signatures
Set type: PubMedID
Association: gene-PubMedID associations by PubMedID of publication reporting gene signature
Measurement: association by data aggregation

Genes (49):
- ABCC3 (ATP binding cassette subfamily C member 3)
- ADAM9 (ADAM metallopeptidase domain 9)
- ANXA2 (annexin A2)
- C1QTNF3 (C1q and TNF related 3)
- CAPG (capping actin protein, gelsolin like)
- CAPZA1 (capping actin protein of muscle Z-line subunit alpha 1)
- CD69 (CD69 molecule)
- CDC25B (cell division cycle 25B)
- CDKN3 (cyclin dependent kinase inhibitor 3)
- COL4A5 (collagen type IV alpha 5 chain)
- CTHRC1 (collagen triple helix repeat containing 1)
- CTSH (cathepsin H)
- CYB561D2 (cytochrome b561 family member D2)
- DESI2 (desumoylating isopeptidase 2)
- EGFL6 (EGF like domain multiple 6)
- EPDR1 (ependymin related 1)
- ESM1 (endothelial cell specific molecule 1)
- F13A1 (coagulation factor XIII A chain)
- GLTP (glycolipid transfer protein)
- HKDC1 (hexokinase domain containing 1)
- HMGB1 (high mobility group box 1)
- HSPA8 (heat shock protein family A (Hsp70) member 8)
- ID4 (inhibitor of DNA binding 4)
- IFIT3 (interferon induced protein with tetratricopeptide repeats 3)
- INPP5F (inositol polyphosphate-5-phosphatase F)
- ITGAV (integrin subunit alpha V)
- LAMB1 (laminin subunit beta 1)
- LGALS3BP (galectin 3 binding protein)
- LOX (lysyl oxidase)
- MAPRE1 (microtubule associated protein RP/EB family member 1)
- MMP10 (matrix metallopeptidase 10)
- MMP9 (matrix metallopeptidase 9)
- NFIB (nuclear factor I B)
- PARP1 (poly(ADP-ribose) polymerase 1)
- POLE3 (DNA polymerase epsilon 3, accessory subunit)
- PRKCD (protein kinase C delta)
- RHOC (ras homolog family member C)
- SLC2A5 (solute carrier family 2 member 5)
- SPP1 (secreted phosphoprotein 1)
- TMEM101 (transmembrane protein 101)
- TMEM9B (TMEM9 domain family member B)
- TMSB10 (thymosin beta 10)
- TNFAIP3 (TNF alpha induced protein 3)
- TTC5 (tetratricopeptide repeat domain 5)
- VIM (vimentin)
- VOPP1 (VOPP1 WW domain binding protein)
- YWHAB (tyrosine 3-monooxygenase/tryptophan 5-monooxygenase activation protein beta)
- ZMYND19 (zinc finger MYND-type containing 19)
- ZNF207 (zinc finger protein 207)

Gene list: 18949382-Table3
Study: PMID:18949382
Link: http://genesigdb.org/genesigdb/signaturedetail.jsp?signatureId=18949382-Table3
